GO term: proteasome regulatory particle, lid subcomplex
Species: Drosophila melanogaster
Database: Gene Ontology annotations
Description: The subcomplex of the proteasome regulatory particle that forms the peripheral lid, which is added on top of the base subcomplex.
Identifier: GO:0008541
Parent terms: is a protein-containing complex; part of proteasome regulatory particle
Aspect: cellular component
Evidence codes: IBA biological aspect of ancestor; IEA electronic annotation; ISS sequence or structural similarity

Genes annotated directly (12):
- Rpn8 (Regulatory particle non-ATPase 8): part of, IBA; ISS PMID:10893261
- Rpn12R (Regulatory particle non-ATPase 12-related): part of, IBA
- Rpn13 (Regulatory particle non-ATPase 13): part of, ISS; IBA
- Rpn5 (Regulatory particle non-ATPase 5): part of, IBA; ISS PMID:10893261
- Rpn13R (Regulatory particle non-ATPase 13-related): part of, ISS; IBA
- Rpn11 (Regulatory particle non-ATPase 11): part of, IBA; ISS PMID:10893261
- Rpn6 (Regulatory particle non-ATPase 6): part of, IBA; ISS PMID:10893261
- Rpn9 (Regulatory particle non-ATPase 9): part of, IBA; ISS PMID:10893261
- Sem1 (Suppressor of exocyst mutations 1): part of, IEA
- Rpn7 (Regulatory particle non-ATPase 7): part of, IBA; ISS PMID:10893261
- Rpn3 (Regulatory particle non-ATPase 3): part of, IBA; ISS PMID:10893261
- Rpn12 (Regulatory particle non-ATPase 12): part of, IBA; ISS PMID:10893261
